# delta DNA polymerase complex

Organism: Drosophila melanogaster
Source: Gene Ontology annotations
Aspect: cellular component
Evidence codes: IBA biological aspect of ancestor; IDA direct assay; IEA electronic annotation; IPI physical interaction

A multimeric DNA polymerase enzyme complex which differs in composition amongst species; in humans it is a heterotetramer of four subunits of approximately 125, 50, 68 and 12kDa, while in S. cerevisiae, it has three different subunits which form a heterotrimer, and the active enzyme is a dimer of this heterotrimer. Functions in DNA replication, mismatch repair and excision repair.

Genes annotated directly (3):
- PolD1 (DNA polymerase delta subunit 1): part of, IDA PMID:1360647; IDA PMID:31100062; IPI PMID:31100062; IBA; 1 more
- PolD2 (DNA polymerase delta subunit 2): part of, IDA PMID:31100062; IPI PMID:31100062; IBA; IEA
- PolD3 (DNA polymerase delta subunit 3): part of, IDA PMID:31100062; IPI PMID:31100062

Identifier: GO:0043625
Synonyms: delta-DNA polymerase complex
Parent terms: is a DNA polymerase complex; is a nuclear protein-containing complex; part of nuclear replisome
